Organism: Homo sapiens
Source: Probes & Drugs

Targets (5):
- ALDH1A1 (aldehyde dehydrogenase 1 family member A1): biochemical pActivity 6.1
- CYP2C9 (cytochrome P450 family 2 subfamily C member 9): biochemical pActivity 5.4
- NPSR1 (neuropeptide S receptor 1): biochemical pActivity 5.2
- RORC (RAR related orphan receptor C): biochemical pActivity 4.95
- TSHR (thyroid stimulating hormone receptor): biochemical pActivity 5.5

Compound: PD242695
